# Jdp2 (Jun dimerization protein 2)

Organism: Mus musculus
Source: RegNetwork

Targets (15):
Alx3 Atf2 Cebpa Cebpg Dbp Ddit3 Dlx5 Hdac1 Hdac2 Hdac3 Jdp2 Meis3 Pbx4 Polr2i Taf13
